Grammostola iheringii: curated Gene Ontology annotations
Source: UniProt-GOA
Evidence codes: EXP inferred from experiment

extracellular region (cellular component, GO:0005576)
- C0HJJ7 (Beta/kappa-theraphotoxin-Gi1a): located in, EXP PMID:32717411
